wrinkly skin syndrome
Homo sapiens, GenCC gene-disease validity submissions

Identifier: MONDO:0010208

Genes (1):
- ATP6V0A2 (ATPase H+ transporting V0 subunit a2): strong (autosomal recessive, Genomics England PanelApp); supportive (autosomal recessive, Orphanet) PMID:18157129; definitive (autosomal recessive, G2P) PMID:18157129
